Organism: Mus musculus
Source: miEAA, miRWalk GO mature

microRNAs (1):
mmu-miR-205-5p

microRNA set: GO0045823 positive regulation of heart contraction
